microRNA set: Nadsyn1
Species: Mus musculus
Database: miEAA, miRTarBase mature

microRNAs (6):
- mmu-miR-344e-3p
- mmu-miR-410-3p
- mmu-miR-369-3p
- mmu-miR-344d-3p
- mmu-miR-374b-5p
- mmu-miR-3572-3p
